# heme transport

Organism: Danio rerio
Source: Gene Ontology annotations
Aspect: biological process
Evidence codes: IBA biological aspect of ancestor; IEA electronic annotation

The directed movement of heme, any compound of iron complexed in a porphyrin (tetrapyrrole) ring, into, out of or within a cell, or between cells, by means of some agent such as a transporter or pore.

Genes annotated directly (4):
- abcb6a (ATP binding cassette subfamily B member 6 (LAN blood group) a): involved in, IBA
- hpxa (hemopexin a): involved in, IEA
- slc48a1a (solute carrier family 48 member 1a): involved in, IEA; IBA
- slc48a1b (solute carrier family 48 member 1b): involved in, IEA; IBA

Further genes annotated to more specific terms (3):
flvcr1, flvcr2a, abcb6b

Identifier: GO:0015886
Synonyms: haem transport
Parent terms: is a nitrogen compound transport; is a iron coordination entity transport
Child terms with annotated genes: heme transmembrane transport (2); heme export (2)
